Organism: Homo sapiens
Source: miEAA, GO Annotations indirect mature

microRNAs (15):
hsa-let-7c-5p hsa-miR-106a-5p hsa-miR-10a-5p hsa-miR-125b-5p hsa-miR-194-5p hsa-miR-19a-3p hsa-miR-24-3p hsa-miR-335-5p hsa-miR-340-5p hsa-miR-34a-5p hsa-miR-429 hsa-miR-503-3p hsa-miR-615-3p hsa-miR-652-3p hsa-miR-98-5p

microRNA set: regulation of isotype switching (GO:0045191)
